Organism: Homo sapiens
Source: miEAA, miRTarBase mature

microRNAs (9):
hsa-miR-1185-5p hsa-miR-1265 hsa-miR-1470 hsa-miR-3605-5p hsa-miR-3679-5p hsa-miR-4258 hsa-miR-4667-3p hsa-miR-4764-5p hsa-miR-7108-3p

microRNA set: GET4
